HNRNPCP7
Homo sapiens, miEAA, NPInter mature

microRNAs (2):
- hsa-miR-129-2-3p
- hsa-miR-129-5p
